ubiquitin-dependent ERAD pathway (GO:0030433)
Mus musculus, miEAA, GO Annotations indirect mature

microRNAs (116):
mmu-let-7b-5p, mmu-miR-10a-5p, mmu-miR-10b-5p, mmu-miR-1192, mmu-miR-1195, mmu-miR-1199-5p, mmu-miR-124-3p, mmu-miR-1264-3p, mmu-miR-128-3p, mmu-miR-129-1-3p, mmu-miR-129-2-3p, mmu-miR-129-5p, mmu-miR-136-5p, mmu-miR-149-5p, mmu-miR-155-3p, mmu-miR-15a-5p, mmu-miR-15b-5p, mmu-miR-16-5p, mmu-miR-17-5p, mmu-miR-181a-5p, mmu-miR-181b-5p, mmu-miR-182-5p, mmu-miR-185-5p, mmu-miR-188-3p, mmu-miR-188-5p,
mmu-miR-1896, mmu-miR-1907, mmu-miR-1912-3p, mmu-miR-1943-5p, mmu-miR-1952, mmu-miR-195a-5p, mmu-miR-1960, mmu-miR-1971, mmu-miR-1981-5p, mmu-miR-19b-3p, mmu-miR-217-5p, mmu-miR-223-3p, mmu-miR-24-3p, mmu-miR-26a-5p, mmu-miR-297a-5p, mmu-miR-298-5p, mmu-miR-301b-3p, mmu-miR-302c-3p, mmu-miR-3057-3p, mmu-miR-3089-5p, mmu-miR-3102-3p, mmu-miR-3105-3p, mmu-miR-3110-5p, mmu-miR-322-5p, mmu-miR-323-5p,
mmu-miR-324-3p, mmu-miR-324-5p, mmu-miR-326-3p, mmu-miR-329-3p, mmu-miR-330-5p, mmu-miR-339-5p, mmu-miR-340-5p, mmu-miR-344d-3p, mmu-miR-344e-3p, mmu-miR-3473a, mmu-miR-34b-3p, mmu-miR-34b-5p, mmu-miR-350-3p, mmu-miR-362-3p, mmu-miR-362-5p, mmu-miR-363-5p, mmu-miR-369-3p, mmu-miR-374c-5p, mmu-miR-410-3p, mmu-miR-425-5p, mmu-miR-431-5p, mmu-miR-451a, mmu-miR-455-5p, mmu-miR-466f-3p, mmu-miR-466h-5p,
mmu-miR-466i-3p, mmu-miR-466j, mmu-miR-466l-3p, mmu-miR-466m-3p, mmu-miR-466m-5p, mmu-miR-466o-3p, mmu-miR-466q, mmu-miR-467f, mmu-miR-494-3p, mmu-miR-495-3p, mmu-miR-497a-5p, mmu-miR-503-5p, mmu-miR-509-5p, mmu-miR-5113, mmu-miR-5125, mmu-miR-5129-5p, mmu-miR-5135, mmu-miR-541-5p, mmu-miR-546, mmu-miR-667-3p, mmu-miR-669c-3p, mmu-miR-669e-5p, mmu-miR-669f-3p, mmu-miR-669m-5p, mmu-miR-669n,
mmu-miR-696, mmu-miR-698-3p, mmu-miR-706, mmu-miR-709, mmu-miR-717, mmu-miR-741-3p, mmu-miR-743a-3p, mmu-miR-743b-3p, mmu-miR-758-3p, mmu-miR-7b-5p, mmu-miR-871-5p, mmu-miR-876-5p, mmu-miR-880-3p, mmu-miR-882, mmu-miR-9-5p, mmu-miR-96-5p
